Gene list: icam4
Species: Homo sapiens
Database: Harmonizome dataset GeneRIF Biological Term Annotations
Description: intercellular adhesion molecule 4 (Landsteiner-Wiener blood group). This gene encodes the Landsteiner-Wiener (LW) blood group antigen(s) that belongs to the immunoglobulin (Ig) superfamily, and that shares similarity with the intercellular adhesion molecule (ICAM) protein family. This ICAM protein contains 2 Ig-like C2-type domains and binds to the leukocyte adhesion LFA-1 protein. The molecular basis of the LW(A)/LW(B) blood group antigens is a single aa variation at position 100; Gln-100=LW(A) and Arg-100=LW(B). Alternative splicing results in multiple transcript variants encoding distinct isoforms. [provided by RefSeq, Jul 2008] (NCBI Entrez Gene Database, 3386)
Set type: biological term
Association: gene-biological term associations from literature-supported statements describing functions of genes
Measurement: association by literature curation

Genes (6):
- ITGB2 (integrin subunit beta 2)
- ICAM4 (intercellular adhesion molecule 4 (Landsteiner-Wiener blood group))
- ITGAM (integrin subunit alpha M)
- RHOD (ras homolog family member D)
- RHAG (Rh associated glycoprotein)
- ITGAL (integrin subunit alpha L)
